# geranylgeranyl reductase activity (GO:0045550)

Organism: Mus musculus
Source: miEAA, GO Annotations indirect mature

microRNAs (4):
mmu-miR-448-5p, mmu-miR-188-5p, mmu-miR-3968, mmu-miR-694
